Organism: Xenopus tropicalis
Source: Alliance of Genome Resources disease annotations
Evidence codes: IEA electronic annotation

Associated genes (1):
- gja1 (gap junction protein alpha 1): implicated via orthology, IEA based on GJA1 (Hsa)

Disease: erythrokeratodermia variabilis et progressiva 3
An erythrokeratodermia variabilis that is characterized by normal skin at birth but develop hyperpigmentation and scaling at sites of friction in childhood, with progression to near-confluent corrugated hyperkeratosis, palmoplantar keratoderma, and transient figurate erythema and that has material basis in heterozygous mutation in the gene encoding connexin-43 (GJA1) on chromosome 6q22.
Identifier: DOID:0080249
Synonyms: MIM:617525
Parent terms: is a erythrokeratodermia variabilis; is a autosomal dominant disease
